PE(20:4(8Z,11Z,14Z,17Z)/22:1(13Z))
Homo sapiens, Harmonizome dataset HMDB Metabolites of Enzymes

Link: http://www.hmdb.ca/metabolites/HMDB09436
Set type: metabolite
Association: protein-metabolite associations by manual literature curation
Measurement: association by literature curation

Genes (42):
ABHD4, ATP10A, ATP10B, ATP10D, ATP11A, ATP11B, ATP11C, ATP8A1, ATP8A2, ATP8B1, ATP8B2, ATP8B3, ATP8B4, ATP9A, CEPT1, NAPEPLD, PEBP1, PEBP4, PEMT, PISD, PLA2G10, PLA2G12B, PLA2G1B, PLA2G2D, PLA2G2E,
PLA2G2F, PLA2G3, PLA2G4A, PLA2G4B, PLA2G5, PLA2G6, PLD1, PLD2, PLD3, PLD4, PLSCR1, PLSCR2, PLSCR3, PLSCR4, PLSCR5, PLTP, SELENOI
